inactivation of MAPK activity (GO:0000188)
Saccharomyces cerevisiae, YeastEnrichr library GO Biological Process 2018

Set type: genes annotated to a Gene Ontology biological process

Genes (9):
MSG5, NBP2, PPS1, PTC1, PTC2, PTC3, PTP2, PTP3, SDP1
